craniometaphyseal dysplasia
Danio rerio, Alliance of Genome Resources disease annotations

An osteosclerosis that is characterized by hyperostosis and sclerosis of the craniofacial bones associated with abnormal modeling of the metaphyses.

Identifier: DOID:0080033
Parent terms: is a osteosclerosis; is a Craniomandibular Disorders
Child terms with annotated genes: autosomal dominant craniometaphyseal dysplasia (2); autosomal recessive craniometaphyseal dysplasia (2)
Evidence codes: IEA electronic annotation

Associated genes (2):
- ankha (ANKH inorganic pyrophosphate transport regulator a): implicated via orthology, IEA based on Ank (Mmu)
- ankhb (ANKH inorganic pyrophosphate transport regulator b): implicated via orthology, IEA based on Ank (Mmu)

Further genes annotated to more specific terms (2):
gja1b, gja1a
